# abnormal mammary gland development

Organism: Mus musculus (genes given as human orthologs)
Source: Harmonizome dataset MPO Gene-Phenotype Associations
Set type: phenotype
Association: gene-phenotype associations from phenotyping studies of knockout mice
Measurement: association by various assays depending on phenotype

aberration in the differentiation of the mammary gland during early embryogenesis or during sexual maturity (Mammalian Phenotype Ontology, MP_0000628)

Genes (102):
- AEBP1 (AE binding protein 1)
- AGAP2 (ArfGAP with GTPase domain, ankyrin repeat and PH domain 2)
- AHR (aryl hydrocarbon receptor)
- ANPEP (alanyl aminopeptidase, membrane)
- APC (APC regulator of Wnt signaling pathway)
- AREG (amphiregulin)
- ARHGAP5 (Rho GTPase activating protein 5)
- B4GALT1 (beta-1,4-galactosyltransferase 1)
- BCL2L11 (BCL2 like 11)
- BRCA1 (BRCA1 DNA repair associated)
- BRCA2 (BRCA2 DNA repair associated)
- BSX (brain specific homeobox)
- CAV1 (caveolin 1)
- CBL (Cbl proto-oncogene)
- CCND1 (cyclin D1)
- CCNE1 (cyclin E1)
- CD44 (CD44 molecule (IN blood group))
- CDH3 (cadherin 3)
- CEBPB (CCAAT enhancer binding protein beta)
- CEBPD (CCAAT enhancer binding protein delta)
- CHUK (component of inhibitor of nuclear factor kappa B kinase complex)
- CITED1 (Cbp/p300 interacting transactivator with ED-rich tail 1)
- CSF1 (colony stimulating factor 1)
- CSF1R (colony stimulating factor 1 receptor)
- CYP7B1 (cytochrome P450 family 7 subfamily B member 1)
- DDR1 (discoidin domain receptor tyrosine kinase 1)
- EDAR (ectodysplasin A receptor)
- ELF5 (E74 like ETS transcription factor 5)
- ERBB3 (erb-b2 receptor tyrosine kinase 3)
- ESR1 (estrogen receptor 1)
- ESR2 (estrogen receptor 2)
- ETV4 (ETS variant transcription factor 4)
- FGF10 (fibroblast growth factor 10)
- FGFR2 (fibroblast growth factor receptor 2)
- FKBP4 (FKBP prolyl isomerase 4)
- FOXA1 (forkhead box A1)
- GAL (galanin and GMAP prepropeptide)
- GJA1 (gap junction protein alpha 1)
- GLI3 (GLI family zinc finger 3)
- GPRC6A (G protein-coupled receptor class C group 6 member A)
- GSN (gelsolin)
- HOXC6 (homeobox C6)
- HPRT1 (hypoxanthine phosphoribosyltransferase 1)
- HPSE (heparanase)
- HR (HR lysine demethylase and nuclear receptor corepressor)
- HRAS (HRas proto-oncogene, GTPase)
- ID2 (inhibitor of DNA binding 2)
- IL13 (interleukin 13)
- IL4 (interleukin 4)
- IL6 (interleukin 6)
- IL6ST (interleukin 6 cytokine family signal transducer)
- ITGA2 (integrin subunit alpha 2)
- KISS1R (KISS1 receptor)
- LATS1 (large tumor suppressor kinase 1)
- LBH (LBH regulator of Wnt signaling pathway)
- LEF1 (lymphoid enhancer binding factor 1)
- LEP (leptin)
- LIF (LIF interleukin 6 family cytokine)
- LRP4 (LDL receptor related protein 4)
- MAP3K14 (mitogen-activated protein kinase kinase kinase 14)
- MED1 (mediator complex subunit 1)
- MFGE8 (milk fat globule EGF and factor V/VIII domain containing)
- MRTFA (myocardin related transcription factor A)
- MSX2 (msh homeobox 2)
- MYBL1 (MYB proto-oncogene like 1)
- NCOA1 (nuclear receptor coactivator 1)
- NCOA3 (nuclear receptor coactivator 3)
- NEO1 (neogenin 1)
- NEURL1 (neuralized E3 ubiquitin protein ligase 1)
- NME1 (NME/NM23 nucleoside diphosphate kinase 1)
- NOS2 (nitric oxide synthase 2)
- NPY4R (neuropeptide Y receptor Y4)
- NRG1 (neuregulin 1)
- NRG3 (neuregulin 3)
- NTN1 (netrin 1)
- OXT (oxytocin/neurophysin I prepropeptide)
- PAX3 (paired box 3)
- PGR (progesterone receptor)
- PHB1 (prohibitin 1)
- PIN1 (peptidylprolyl cis/trans isomerase, NIMA-interacting 1)
- PLG (plasminogen)
- PRL (prolactin)
- PRLR (prolactin receptor)
- PTPRF (protein tyrosine phosphatase receptor type F)
- PXMP2 (peroxisomal membrane protein 2)
- RLN1 (relaxin 1)
- SIRT1 (sirtuin 1)
- SLC30A4 (solute carrier family 30 member 4)
- SOCS5 (suppressor of cytokine signaling 5)
- STAT5A (signal transducer and activator of transcription 5A)
- STAT5B (signal transducer and activator of transcription 5B)
- STAT6 (signal transducer and activator of transcription 6)
- TBX3 (T-box transcription factor 3)
- TIMP3 (TIMP metallopeptidase inhibitor 3)
- TNFRSF11A (TNF receptor superfamily member 11a)
- TNFSF11 (TNF superfamily member 11)
- TP53 (tumor protein p53)
- TP63 (tumor protein p63)
- UBE3A (ubiquitin protein ligase E3A)
- XDH (xanthine dehydrogenase)
- XIAP (X-linked inhibitor of apoptosis)
- ZNF613 (zinc finger protein 613)

Link: http://www.informatics.jax.org/searches/Phat.cgi?id=MP:0000628
